Disease: immunodeficiency 42
Species: Homo sapiens
Database: Rat Genome Database disease ontology annotations
Description: A primary immunodeficiency disease characterized by onset in infancy of increased susceptibility to mycobacterial and candidal infections that has material basis in homozygous or compound heterozygous mutation in the RORC gene on chromosome 1q21.3.
Identifier: DOID:0111940
Synonyms: autosomal recessive mendelian susceptibility to mycobacterial diseases due to complete RORgamma receptor deficiency; autosomal recessive MSMD due to complete RORgamma receptor defiency; autosomal recessive primary immunodeficiency due to RORC mutation; IMD42
Parent terms: is a autosomal recessive disease; is a primary immunodeficiency disease
Evidence codes: IAGP association of genotype and phenotype

Genes annotated directly (1):
- RORC (RAR related orphan receptor C): IAGP from ClinVar; IAGP from OMIM; IAGP from ClinVar PMID:16199547; 3 more
